Set: TG(20:3(5Z,8Z,11Z)/20:1(11Z)/20:3n6)
Species: Homo sapiens
Database: Harmonizome dataset HMDB Metabolites of Enzymes
Link: http://www.hmdb.ca/metabolites/HMDB51073
Set type: metabolite
Association: protein-metabolite associations by manual literature curation
Measurement: association by literature curation

Genes (34):
APOA1, APOA4, APOA5, APOB, APOC3, APOE, CD36, CEL, CES1, CETP, CPT1A, CPT1B, CPT2, DGAT1, DGAT2, LIPA, LIPC, LIPE, LIPF, LIPG, LPL, MGLL, MOGAT1, MOGAT2, MOGAT3,
MTTP, P4HB, PLB1, PNLIP, PNLIPRP1, PNLIPRP2, PNPLA3, PNPLA4, SLC27A1
